microRNA set: GO0008090 retrograde axon cargo transport
Species: Homo sapiens
Database: miEAA, miRWalk GO mature

microRNAs (10):
hsa-miR-378a-3p, hsa-miR-377-3p, hsa-miR-375-3p, hsa-miR-100-5p, hsa-miR-215-5p, hsa-miR-197-3p, hsa-miR-32-5p, hsa-miR-101-3p, hsa-miR-18a-5p, hsa-miR-192-5p
